GO term: CUU codon-amino acid adaptor activity
Species: Drosophila melanogaster
Database: Gene Ontology annotations
Description: A triplet codon-amino acid adaptor activity that recognizes a CUU codon.
Identifier: GO:0033417
Synonyms: CTT codon-amino acid adaptor activity
Parent terms: is a triplet codon-amino acid adaptor activity
Aspect: molecular function
Evidence codes: ISM sequence model

Genes annotated directly (4):
- tRNA:Leu-AAG-1-1 (transfer RNA:Leucine-AAG 1-1): enables, ISM PMID:26673694
- tRNA:Leu-AAG-1-2 (transfer RNA:Leucine-AAG 1-2): enables, ISM PMID:26673694
- tRNA:Leu-AAG-1-3 (transfer RNA:Leucine-AAG 1-3): enables, ISM PMID:26673694
- tRNA:Leu-AAG-1-4 (transfer RNA:Leucine-AAG 1-4): enables, ISM PMID:26673694
